Organism: Homo sapiens
Source: DisGeNET, all sources
Class: Disease or Syndrome

Score 0.1 to 0.3 (40):
- CACNA1D (calcium voltage-gated channel subunit alpha1 D)
- CLCN4 (Cl-/H+ antiporter 4)
- CLN8 (CLN8 transmembrane ER and ERGIC protein)
- MTOR (mechanistic target of rapamycin kinase)
- GABRA1 (gamma-aminobutyric acid type A receptor subunit alpha1)
- GABRD (gamma-aminobutyric acid type A receptor subunit delta)
- GABRG2 (gamma-aminobutyric acid type A receptor subunit gamma2)
- GAMT (guanidinoacetate N-methyltransferase)
- GNB1 (G protein subunit beta 1)
- RELN (reelin)
- SCN1A (sodium voltage-gated channel alpha subunit 1)
- SCN1B (sodium voltage-gated channel beta subunit 1)
- SCN2A (sodium voltage-gated channel alpha subunit 2)
- SCN8A (sodium voltage-gated channel alpha subunit 8)
- SCN9A (sodium voltage-gated channel alpha subunit 9)
- STXBP1 (syntaxin binding protein 1)
- TSC1 (TSC complex subunit 1)
- TSC2 (TSC complex subunit 2)
- USP7 (ubiquitin specific peptidase 7)
- EPM2A (EPM2A glucan phosphatase, laforin)
- LGI1 (leucine rich glioma inactivated 1)
- CRIPT (CXXC repeat containing interactor of PDZ3 domain)
- FIG4 (FIG4 phosphoinositide 5-phosphatase)
- MTHFS (methenyltetrahydrofolate synthetase)
- POGZ (pogo transposable element derived with ZNF domain)
- ARHGEF9 (Cdc42 guanine nucleotide exchange factor 9)
- ATXN10 (ataxin 10)
- PNPLA8 (patatin like domain 8, phospholipase A2)
- GAL (galanin and GMAP prepropeptide)
- VPS11 (VPS11 core subunit of CORVET and HOPS complexes)
- TBC1D24 (TBC1 domain family member 24)
- PCDH19 (protocadherin 19)
- MICAL1 (microtubule associated monooxygenase, calponin and LIM domain containing 1)
- TRIM8 (tripartite motif containing 8)
- ADGRV1 (adhesion G protein-coupled receptor V1)
- STX1B (syntaxin 1B)
- ACSF3 (acyl-CoA synthetase family member 3)
- HCN1 (hyperpolarization activated cyclic nucleotide gated potassium channel 1)
- NHLRC1 (NHL repeat containing E3 ubiquitin protein ligase 1)
- ST20-MTHFS (ST20-MTHFS readthrough)

Score below 0.1, mostly text-mined (1):
- PHOX2B (paired like homeobox 2B)

Disease: Complex partial seizure with impairment of consciousness
UMLS: C0270834
